Gene set: H3K27me3 H1 Derived Mesenchymal Stem Cells
Species: Homo sapiens
Database: Enrichr library Epigenomics Roadmap HM ChIP-seq
Set type: genes marked by a histone modification in a cell type, from ChIP-seq
Resource: http://www.roadmapepigenomics.org/

Genes (1043):
KLK10, KRTAP10-6, PDLIM2, KRTAP10-1, PCDH17, KCNH2, ALPG, UGT1A9, VSX1, PAX1, MMP24, PDLIM3, DNASE1L2, WT1, BHLHE22, CATSPERB, GNG8, NAT8B, SCN1B, TAC1, IRAK3, GDAP1L1, TMEFF2, IFNA7, LRRTM1,
PLA2G3, NR1H4, IFNA8, FAM81A, CACNB2, CCL3L3, SAMD5, SHISA6, HEY2, PRSS54, UGT1A3, MATN2, MEOX2, UNC5D, IRX1, MRGPRX3, PHACTR3, MFAP5, GRIN3A, GP9, BIK, MIR376B, PENK, ARVCF, SGCZ,
TMPRSS12, SERPINB11, HS3ST3A1, PRB1, GRIN3B, CAPN13, ATOH1, JAKMIP2, GPX5, FUT9, PRSS2, CRYAB, DIO1, RASL12, C4BPA, FLT3LG, SCUBE2, SLC35G1, LILRA6, PGBD5, OR6C2, RTBDN, OR13J1, PNLIP, GLIPR2,
GABRD, BEGAIN, CSTL1, TCF24, SNTG1, CD8A, VILL, GSC, ADAP1, RIPPLY2, GALR3, SDR42E1, DHRS7C, CTNNA2, DOC2A, GAD1, APOE, CLCA1, MUC13, IL17RB, PRB2, AHSP, OR13D1, TCHHL1, WFDC5,
NEUROG2, FGF12, IFNA16, KCNK9, GRIP1, KCTD8, HK2, NOSTRIN, NPY2R, WFDC9, AIFM3, GOLGA7B, IL1B, CACNG3, ST8SIA3, AKR7L, THNSL2, GALNTL6, SVEP1, CST9L, BSX, MIR124-1, CSH1, NR6A1, KCNC2,
LLGL2, IFNA1, IGSF21, TTC24, CR1, LGR5, OR2A5, SLC4A11, SNX31, PAK3, TAAR9, SLC16A12, COL6A5, OR4B1, MPL, GH1, MAPK4, CD3G, ZG16, SAMD7, SCGB3A2, FAM13C, NKX1-2, GFRA3, MEF2B,
TRPV4, SH2D3C, SLC4A10, DEFB126, KRTAP10-4, FAM184B, ASCL1, RAB3C, ALDH3B2, PDZD9, FREM3, HUNK, PIEZO2, CMPK2, ADAM30, CHL1, PRSS36, CST6, GABRP, EPHA6, FUT2BP, OLFM3, SLC34A1, GRM8, HECW1,
PFKFB1, CDHR4, PIK3R6, BEST2, SH3GL3, LILRB1, SYBU, KRT6B, OR6A2, GPR15, ADCY2, CETN1, ECT2L, EML6, NDNF, GRIA4, SERPINB12, MAP3K15, RHD, FSCN2, KCNQ1, SEC14L5, CADM2, ATP2A3, NPY,
DNAH5, ZNF385B, GRM7, CNKSR2, AQP5, SFRP4, GPC3, GATM, CSF2RB, GATA1, ALK, FBXL8, KRT6A, WFDC10A, MIR376A1, PPM1N, ADAMTS2, OR6B2, MYO3A, PCDH19, SPTSSB, MCHR1, RFX6, LEF1, MZB1,
SIM2, SLC16A9, UGT1A7, SMTNL1, TNFRSF18, SLC10A1, INPP5J, B3GAT1, SST, RASGEF1B, MIXL1, PRM2, PTH1R, ST8SIA4, HRH2, AQP7B, KRT6C, DSCAM, RLN3, NT5C1A, RD3, YPEL4, CYP11B1, KLHL1, SPINK7,
GABRA2, KRTAP10-8, ABAT, CNTN4, SGCA, GIPC2, GAS7, SYNPO, ELAVL2, SSTR1, GRM3, ARHGAP40, GALR1, MYO7B, PROKR1, EOMES, KCNK3, ST6GALNAC2, STMN2, IFNA10, DHDH, SLC7A14, RIC3, KCNJ4, MT3,
MTNR1B, DGKK, PAX6, ALDH1A2, SYNPR, ICOS, FMNL1, ELMO1, SLC15A3, CD177, ZNF503, GNA14, MSI1, HAPLN3, EPHX3, CNTN1, PRPH, PLBD1, SLC47A2, MIP, MS4A1, OR51E1, GAL3ST4, ITIH5, CLCA2,
CABP2, RNF186, MAL, CCL15, TGFA, AKR1B10, EVI5, NID1, HS3ST4, SPHKAP, ALPI, LRRC30, HOXD8, ATP6V1B1, CCL18, RAMP1, OBSCN, OTOP1, SYT10, CST5, SCN11A, DNAH6, SERHL2, PRRX1, ALPP,
PRB4, PNOC, DOC2GP, ACTC1, CPLX3, FOXI2, CLCNKA, SP8, ADAMTS16, ST14, DAPP1, BORCS8-MEF2B, MAST4, GABRQ, CASKIN1, GPRIN3, MIR375, KCNN2, TACR1, VSIG10L, SPI1, SLC5A8, APOL4, AP3B2, ARC,
KCTD1, UMODL1, TNFSF9, CD70, MAP7D2, VWC2, TBL1X, CYP11B2, HPCA, MOXD2P, CYP1A1, SNAI3, MIR212, CD34, STK3, TFAP2E, DAND5, NPW, OPRK1, NLGN1, GUCA1ANB-GUCA1A, FCRL6, CEACAM16, CEND1, CDHR3,
GALP, FAM3B, LUZP2, TSPAN15, ABCC12, P4HA3, ATP2C1, KCNIP3, RNASE3, IL1RN, ANKRD55, C1R, SRD5A2, RAG1, LYPD6, MAGEL2, DAO, GPR139, ROPN1B, ROPN1, OR2AG2, UNC5C, CHRDL1, SLC6A1, CD38,
PRH1, IL17D, ACSBG1, ZNF683, ACTL7B, IGFL2, PCDH10, GVINP1, NECAB1, OR6X1, ZNF536, PDGFRL, LRP1B, DEFA5, F10, MESP1, KEL, FAM169A, CALCR, KIAA1549, GRIA2, DYTN, HRK, CDH15, PKP2,
TTPA, CCIN, OTOA, CHDH, RNF150, CGN, SPTBN4, SEMA3F, IGFBP6, NUP210, ETNK2, LRAT, TMEM151B, EPHA1, CDHR1, GLS2, DRD4, WNT16, INPP4B, GAB3, FBXO32, KSR2, CNTNAP5, LHFPL3, RNASE2,
DNAH9, COX4I2, AKR7A2, CCDC136, KCNA5, C2CD4A, DRD1, DLG3, PRKAG3, DISP2, TMEM181, UPK2, SCEL, ATP2C2, AMN, HOTAIRM1, HCRTR2, EIF4E1B, FHAD1, SLC34A3, CDH22, FOXE1, KRT7, RBM11, FOXB2,
ARHGAP20, C1QTNF2, GRHL2, CNNM1, OTOP3, ACSM4, SORCS2, GRTP1, FBXO39, RAB39B, SH2B2, IFNA4, RTP1, LDB2, KHDRBS2, IGFL4, PGR, OR8A1, GRIN2A, HCN1, FOSB, FAM135B, ACP5, GPR149, LILRA3,
LHX1, GRIN2D, ZBTB8B, LDHD, NR2E1, CISH, OR2C1, IFNA21, ACOT11, KCNB2, IL2RG, FRMD3, MYLK4, FAM107B, KBTBD11, IFNA17, AIRE, OR8B8, ODF1, CCL7, COL9A3, PCSK1, AMMECR1, DOK5, PROP1,
GRID2, PTPRR, GATA3, B3GNT4, CTXN2, TTL, DPF1, CPNE4, MOB3B, CHST8, PANX3, TMCO5B, DGKI, TRIM72, S100B, VSTM4, TRPM3, PPEF2, SERHL, LILRA4, SLC47A1, SRRM4, EN1, SLC43A1, KCNK13,
NPM2, IL17F, GSC2, SOHLH2, SORBS2, SPINK8, CD164L2, SLC2A10, MIR205HG, CYP2F1, DKK2, LILRB5, GALNT13, IL20, CLK3, A2M, LILRB2, RHOH, HHEX, CIDEC, LRRC3B, PTCHD1, LINGO3, ADAMTS20, CD8B,
RGL3, TRPC3, ZNF804B, DBX1, ASTN2, CCDC169-SOHLH2, TMEM125, FRMD4B, NMU, FXYD6P3, NEBL, WT1-AS, ITIH6, TBX3, FGF6, CCL22, PGAM2, DRC12, LILRA2, PRDM14, TMC3, SLC24A3, MIR196A1, RBM46, KRTAP10-3,
MSMB, TSLP, IFNA14, GAD2, GABRB2, CECR2, PPP1R13B, FOLR3, PRSS3P2, FUT2, OR9A2, ACTN2, CPLX4, BPIFB4, SPZ1, SORL1, MIR7-3, RASL10A, SORCS1, IFNA6, TRPC5, CSHL1, GH2, KRT83, ABCG4,
TBC1D30, MRGPRX2, IFNA13, COBL, REST, ARID3C, TAS2R1, SRMS, MMP15, IGF1, MGAT3, CLEC12B, ST6GALNAC5, PLXDC2, UGT1A5, ASB2, BCL2L10, NMBR, R3HDML, POU3F2, ENO2, SNAP25, PPFIA2, SOX2, TPRG1,
APOL1, DOK6, SGPP2, SLC37A2, PTH2R, WEE2, SLC16A10, SLCO5A1, KIF26B, HTR1B, SNX22, SACK1B, F12, SOX3, MYB, PDPN, HS3ST1, ANGPTL6, GFRA4, TMC5, FGF19, MALL, LILRA1, HCAR2, PIK3CD,
APOL2, CNFN, CALHM1, E2F2, HAS2, HMX3, PCDH20, SPECC1, STEAP2, CLSTN3, NEIL1, TMEM176B, SOWAHB, CYP2F2P, DES, B3GNT7, NOL4, PDZRN4, ENPP6, AMHR2, KLHL32, CD3D, FGF3, CCL23, NRIP2,
RNF212, IL1RAPL2, AJAP1, CNDP1, KRT75, AOAH, ANK3, SSTR3, APOL3, IFNA2, MYOZ3, RNF43, P2RX5, TACR3, NRXN1, BARHL2, NRG1, SCIN, TMEM235, TECTB, OR2B2, XYLT1, SLC1A2, SLC5A7, RBP7,
DEFB123, SLCO2B1, PCDHAC1, KCNA4, ITGA8, MIR146B, MEST, IL20RA, NPFFR1, OR52D1, SLC43A2, ITK, MIR488, COX6B2, IL3, PNMA3, NEUROD6, MRGPRX4, UGT1A4, CKB, CORO2A, COL24A1, HMGCS2, CD48, RAB39A,
FGF10, PLAGL1, COCH, CCDC85A, FOXF2, PDZD4, MMP12, PLVAP, IKZF3, ARHGEF19, PODN, EDA, DAGLA, PRH2, ADAMTS19, TF, MYO16, CD180, MYF6, KCNA3, SNED1, CSH2, CST9LP1, OR1N2, CST9,
AQP8, FRMPD4, MCTP1, HELT, GJB2, ICAM1, PRR15L, SLC27A6, MS4A15, EPS8L3, ZBTB7C, IGFBP2, HSPB2, LRGUK, OSBP2, ARHGAP44, CSMD2, SLC6A15, F13A1, CERS4, POU3F4, HS3ST3B1, EPO, SLC4A5, GPM6B,
CA3, BTC, UGT1A1, DMRT3, PILRB, STXBP5L, SMPDL3B, RGS11, TRHDE, PTGDR, RNF39, LAX1, SPSB4, PRKCB, GPHB5, TBL1Y, LMX1A, CFD, ZNF804A, PCP4, OR2AG1, UNC80, TRIM36, AKR7A3, KRT4,
BEAN1, NLGN4X, WNT3, LMO2, KCNV1, KRT1, CTNND2, NOD2, SPINK2, RSPH4A, OR5AU1, WFDC10B, MYO1D, NPC1L1, NLGN4Y, MAP7, CELSR2, SNCB, FXYD6, SCARA3, CRYBB1, NANOS2, CLDN3, KRTAP10-11, MSC,
GABRG3, KRTAP10-2, S100A9, B3GNT6, UGT1A10, CYP11A1, GRIN1, GPR25, PCDHB1, GJA8, CA14, HCRTR1, PRSS1, TRPV6, CCL3, CACNA1A, PLIN1, ILDR1, CD3E, GABBR2, SP7, KRT71, EMILIN2, PLD5, AQP7,
GDF2, AHCY, JAM2, CLIC5, SH3BGRL2, AQP9, CYP2S1, ABCB4, ENTPD3, KCNS3, IL5, AKR1B15, EGFL6, RHCE, SFMBT2, ROBO2, GABRA1, OR10P1, UNC13A, NPNT, SLIT2, CD8B2, CD200R1L, TIMP4, IGFL3,
FOLR2, SLC6A11, COL25A1, GPR158, PAPOLB, CA2, PLCXD3, RBFOX1, ISM2, CCR4, IL13, GNAS-AS1, DLL4, KRTAP10-9, CD1D, B3GAT2, SEC14L3, SLC25A47, BEND4, IFNA5, KCNH7, SBSN, PRSS3, ZFPM2, NKX6-1,
KDR, PTPN7, SYT4, RELN, PHYHIPL, KIAA0040, CLCNKB, FAM162B, TAS2R41, KRTAP10-10, PDE4B, PLCL1, TOX3, TRADD, BPIFB1, NOTCH3, QRFPR, C1QL1, PKHD1L1, AQP7P3, FIBIN, PLA2G12B, CD200R1, HAO2, KLK13,
UCP1, ANO5, RHBDL2, FKBP1A, SOX17, SP9, ANO7, AADACL4, CRISP2, CDA, PRPH2, TMPRSS5, CIMAP1A, UBE2QL1, FNDC8, NTN3, FOXB1, CBX7, UPK3A, NAT8, TNFRSF13C, SVOP, CYP24A1, CA7, TMEM59L,
FKBP1C, EHF, CNIH3, ARHGEF4, LRIT1, NKG7, KCNG3, CD244, DACH2, GRM1, CPZ, ICAM5, GRIA3, TSHZ2, HCAR3, TG, GRIK3, RORC, GUCA1A, INSR, KCNIP4, PCP4L1, GLB1L3, CFTR, RASL11B,
CDC50B, EPS8L1, LHCGR, L1TD1, CCL3L1, FZD3, RORB, TTC9, SHISA9, KLHDC8A, FGD3, OCA2, CDHR5, CYP7B1, KRTAP10-12, PRB3, MLANA, MTUS1, UGT1A8, KRTAP10-5, ASGR2, SERPINB13, NRG3, CLDN18, IL17C,
MIR654, CR1L, NR1I3, EPHA3, CRP, DMRTA2, LAMA1, SCUBE3, SHANK3, CCR1, PROM2, DPYSL5, HOXA1, DBNDD2, MAPKAPK3, KCNAB1, DNAJB3P, LGALS2
